regulation of G2/M transition of mitotic cell cycle
Drosophila melanogaster, Gene Ontology annotations

Any signaling pathway that modulates the activity of a cell cycle cyclin-dependent protein kinase to modulate the switch from G2 phase to M phase of the mitotic cell cycle.

Identifier: GO:0010389
Synonyms: regulation of mitotic entry
Parent terms: is a regulation of mitotic cell cycle phase transition; is a regulation of cell cycle G2/M phase transition
Regulates: regulates G2/M transition of mitotic cell cycle
Child terms with annotated genes: positive regulation of G2/M transition of mitotic cell cycle (4); negative regulation of G2/M transition of mitotic cell cycle (26)
Aspect: biological process
Evidence codes: IMP mutant phenotype

Genes annotated directly (6):
- Sap30 (SIN3-associated polypeptide 30): involved in, IMP PMID:12077326
- puc (puckered): involved in, IMP PMID:17306545
- p115 (p115): involved in, IMP PMID:28396045
- Prp38 (pre-mRNA processing factor 38): involved in, IMP PMID:18765666
- PEK (pancreatic eIF-2alpha kinase): involved in, IMP PMID:20682638
- Mfap1 (Microfibril-associated protein 1): involved in, IMP PMID:18765666

Further genes annotated to more specific terms (30):
- Abi (Abelson interacting protein)
- Aven (Apoptosis and caspase activation inhibitor)
- Cdc7 (Cdc7 kinase)
- Cdk1 (Cyclin-dependent kinase 1)
- CG11839 (uncharacterized protein)
- CG15602 (uncharacterized protein)
- CG43295 (uncharacterized protein)
- CG5181 (uncharacterized protein)
- chif (chiffon)
- Claspin (claspin)
- Dsor1 (Downstream of raf1)
- grp (grapes)
- Hus1-like (Hus1-like)
- l(2)dtl (lethal-(2)-denticleless)
- mei-41 (meiotic 41)
- mir-252 (mir-252 stem loop)
- mre11 (meiotic recombination 11)
- mus101 (mutagen-sensitive 101)
- mus304 (mutagen-sensitive 304)
- Myb (Myb oncogene-like)
- Myt1 (Myt1)
- nbs (nbs)
- Rad17 (Rad17)
- stg (string)
- Tctp (Translationally controlled tumor protein)
- tefu (telomere fusion)
- twe (twine)
- Wee1 (Wee1 kinase)
- Xpd (Xeroderma pigmentosum D)
- Z600 (Z600)
